RNA-binding protein and cell line: SND1 K562
Species: Homo sapiens
Database: ENCODE eCLIP, as collected in the RBP Gene Set Collection v1.0
Content: genes whose RNA carries reproducible eCLIP peaks of the protein in the named cell line

Bound RNAs (905):
ST7, FECH, SPDYA, PRKCSH, CTSD, GRINA, UBE2T, EIF3D, RBBP4, NUCKS1, SLC39A1, ANO10, MPZL1, EBPL, IFNGR1, MS4A3, ZNF767P, ILF2, LDHA, HMBS, HSPA9, CNIH1, NDUFA13, TMX1, KARS1,
TMBIM1, ATP1B3, PCSK9, DCUN1D2, TWSG1, RUNX1, RHD, LGALS3BP, VMP1, TMEM9, H4C3, FAM178B, CLDN12, PAICS, YIPF4, CD164, DEGS1, LEPR, NME3, CLSTN1, GM2A, PSMA5, B4GALT3, TBL2, KDM5B,
CHST11, SORT1, SLC1A5, RPS10-NUDT3, HEXB, TMED7, CYB561A3, EIF1, GADD45A, NUP37, TXNDC5, PRRC1, LAMTOR5, H2AZ1, ACTR3, GGCX, PSAP, LAPTM4A, CD53, LRP10, CAP1, SLC43A3, MAN1B1, SURF4, PDIA3,
SNRPD3, CAT, MSMO1, MAN2A1, GDI2, VDAC3, COPE, TUBB, APOL1, MARCHF6, NMU, ALG9, SLC38A5, TFRC, KCNN4, PRDX3, LBR, TMEM87A, MRPS5, MFAP3, PTGS1, SPNS1, SERPINF1, UROD, SFT2D2,
LYZ, SLC29A1, RPN2, TMEM43, RNASEK-C17orf49, SUN1, CRPPA, PRNP, SEC61A1, H2AC25, YIPF3, ATP6V0E1, FLNB, PSMD3, RPS27L, PIGL, SLC35A2, LRG1, DAD1, NARS1, CCT3, QPRT, PGRMC1, GDF15, GSPT1,
HSD17B12, ALDOA, TUSC3, HEPACAM2, DNAAF4-CCPG1, LMAN2, GALNT2, ATP1A1, CYBA, AP2B1, PSMA2, SLC38A1, ESD, EBP, SSR3, NEMP1, PRDX4, ATP6V0A2, WARS1, HSP90B1, B4GALT1, SQSTM1, HBP1, PSMD14, LGALS1,
DRAM2, SLC37A4, NFE2L1, YWHAQ, SND1, CDC42, ELOVL6, EXT2, XRCC5, APOE, SELENOS, CD99L2, SDF2L1, SOD1, YIF1B, ATF6, RNF139, CD82, SLC67A1, SNX14, MCTS2, BKGD, SH2B3, CNBP, HEPH,
CAND1, AGPAT5, MYL6, IGF2R, AHCYL1, CCNB1, GALC, ARG2, HSPD1, VCL, H4C5, COMT, PPP2R1A, COCH, SHMT2, PET100, G3BP2, FAM234A, TMEM209, TRIM6-TRIM34, ADAM10, PTPRC, SEMA7A, DDB1, CPED1,
MAPK1, UQCRC2, FH, TM2D3, UBA1, PPIE, SERINC3, FLNA, BLVRB, LDHAP7, SREBF1, YWHAE, ACVR1, POU2F1, PTPN1, SRPRB, ADGRE5, MCM5, BPNT2, ICAM2, KHDRBS1, P4HB, H3-3A, TCN1, CLN3,
M6PR, PSMC4, PLD3, NDUFC2-KCTD14, KCNK5, TMX3, SNORD3B-1, SLC1A4, PCOLCE, CSNK2A2, COXFA4, GTPBP6, GATA1, TSG101, EMC1, NUP160, ITM2B, H1-2, GYPB, TMCO1, LCLAT1, SAR1B, LRIG2, ERCC1, TFR2,
CLIC2, HNRNPL, COX7C, SLC39A8, PSAT1, SCARB2, RNF149, KRT8, TOR1AIP1, PSMA1, MSH6, MOGS, ATP5F1C, FAXDC2, PIP4K2B, POLD2, BCAP31, IDI1, TMEM33, GANAB, RTN4, FCGR2B, DHCR7, YIPF5, RHCE,
LCP1, LY6E, ANAPC2, ESYT1, CTSL, SNRNP200, AKNAD1, MBNL1, C6orf89, IDH1, SEC62, SLC5A3, ERLIN2, CEPT1, UBB, MANBA, SLC30A1, CUTA, TGOLN2, F11R, SLC3A2, PAPSS1, SSR1, POLR1H, CCDC47,
YARS1, SLC35F6, C5orf15, GLG1, SLC16A1, LAPTM4B, DDX24, SLC20A1, HADHB, HLA-E, G3BP1, HADHA, CALU, PLRG1, CNIH4, TMEM161A, TNFRSF10B, IFI6, APLP2, POLG-DT, DLK1, CREG1, NUCB2, MCFD2, SLC33A1,
PYCR2, TM9SF2, DPAGT1, ZDHHC9, OCIAD1, TMEM39A, SLC6A6, PRDX1, UBXN7, COPA, PCYOX1, LDLR, SNX9, BCAT1, KIDINS220, UBE2D2, HPRT1, RHAG, HSD17B11, TMEM109, GYPA, SLC30A7, SLC39A11, SEC13, BZW1,
CCPG1, FRRS1, CLSTN3, PIGU, SELENOF, CPQ, OS9, ACTN4, MDK, PTBP1, DYNC1H1, LEPROTL1, COX7B, PRG2, SERP1, MRPL2, MOB2, EPCAM, TMED7-TICAM2, CTNNB1, HIGD2A, PCBP1, SLC7A5, SLC39A3, PPT1,
PCLAF, PRKDC, TOMM70, DCAF7, ATP6V0C, DNAJB11, SEC24C, KDM3A, JUP, NDFIP1, SLC50A1, PBXIP1, MGST1, CCT4, KDELR2, AGRN, ELOVL5, GP1BB, EMC7, PBK, FDPS, DERL1, IMPDH2, TUBB4B, SLC25A3,
SEC63, NDUFA1, MYADM, ARL6IP5, NEU1, PLTP, HBE1, ATP5MC2, LDHAP4, FN1, SLC39A9, DHRS7B, SC5D, TUBA1C, LMBRD1, EMP3, OSBP, KIFC1, STC2, SARAF, ENO1, SARS1, SEPTIN9, FUCA2, ARPP19,
MMGT1, PRMT1, SPN, ATP6AP2, CTSA, CST3, NDUFB4, SERPINH1, HYOU1, TMEM101, ZNF800, MORF4L2, SQLE, GALNT5, MRPL47, AKR1A1, DNASE2, UGGT1, FXYD5, CFH, DNAJC1, CR1L, ATP2B4, SMIM30, SERINC1,
CCT7, ASNS, GOLT1B, TMED4, FDFT1, STT3A, PGK1, PLBD2, IER5, MYL12A, SRPRA, MRPS18B, TMEM38B, DUT, SF3B5, LRCH4, SNX19, IFITM1, DCTN2, PKM, SLC11A2, ERAP1, SEMA4C, TIMM17A, TMEM208,
GRN, SLC66A1, RPS10, GPR107, PMP22, H3C10, CLCN3, TM9SF3, CERS2, SLC71A2, PISD, MIR3667HG, TIMP1, PSMA4, UBC, VWDE, HMGCS1, SNX4, ATP5MC3, TUBA4A, LAMP2, APOBEC3C, CPVL, SEC61G, CD81,
PDIA4, EIF4G1, MGST3, RPN1, HBG2, PDXDC1, PPP1CB, ST6GAL1, SEL1L, PSMC2, LTBP4, ALG10, GCLM, GGH, TMED5, HNRNPM, NUCB1, PIGS, MMADHC, FKBP2, PSMB3, IQGAP1, MSN, AARS1, ERGIC3,
PKP4, SLC31A1, SLC2A1, NDUFAB1, MCM6, P3H1, CTBP2, SYPL1, TOMM20, TMC6, MBOAT7, AIG1, DHCR24, KDELR1, ITM2A, ABCC1, ITGB1, TMEM14C, CLTC, CTSB, RSKR, R3HDM1, SDF2, NCOA4, DGKI,
SKP1, CD59, SUPT6H, SDCBP, SERPINB6, RHBDD2, COL18A1, H2AC16, MUC1, MGST2, NDUFB2, KDELR3, HMGCR, SYNGR2, NDUFC2, KRT18, SCAMP2, SPCS3, CCDC134, ERMP1, ITGA5, CAPRIN1, RALGDS, YWHAZ, APOC1,
EIF3I, GLB1, HSPG2, ATAD1, HBG1, TNFRSF10A, H4C9, NECTIN2, SCD, POLR2G, TMBIM6, LNPEP, POR, TMED3, CENPI, ELOVL1, F2R, SEC11A, EMC3, RETSAT, GFPT1, TMED10, PPIF, RNASEK, TRIM6,
LAPTM5, TXN, ARL10, TOP2A, IFI30, PRPF8, SSR4, TPP1, XPR1, HSPA5, SPTLC1, STT3B, SFT2D1, REEP4, GAK, DLD, VIM, ATP6V0A1, GNG5, MYDGF, ATP6V0B, TMEM59, ELMOD2, CANX, B2M,
RTN3, TM2D1, TRA2B, ICAM1, NCSTN, RCC2, PSENEN, PPIP5K2, RAB11A, CYP51A1, GNS, CDK6, STIM1, ATP5MJ, FZD4, SELENOI, COPB1, MKLN1, GARS1, GLO1, TAPBP, H2AC6, SLC38A2, ALDOC, SLC30A6,
PLP2, HM13, QSOX1, PPIB, CYSTM1, PLOD3, RDH11, CD46, FN3KRP, LRPAP1, NPC1, ATF6B, SIL1, HEXA, XPO7, SLC27A2, NFIC, VKORC1, SUN2, SDF4, MYL12B, STOM, UGCG, HSPA13, HSP90AB1,
HACD3, DSG2, GYPE, EIF2S1, INSIG1, LMNA, ASAH1, CDK1, NDUFB11, SELENOK, CDC50A, ARF1, ATP6V1E1, RNF24, ADH5, H3C4, DDX5, PMPCB, P4HA1, LAMB1, PTTG1IP, SEMA4B, MAN1A1, SLC2A3, SLC2A14,
CTSH, PDIA6, CD63, CKAP5, C14orf119, TSPAN14, GSTO1, ATF7IP, CLCC1, CENPA, TK1, SNAP47, NDUFS1, SYVN1, SOAT1, NPLOC4, CBX5, ERP44, EHMT1, NDC1, MDH2, SPCS2, PSMB1, PTGFRN, IARS2,
PPIC, TXNDC12, TMEM187, BUB3, H3C12, ACSL3, RABAC1, ALG3, ATP7A, SF3B1, NDUFA9, CTSC, CTC1, TMEM161B, ZC3HAV1, TM9SF4, ANXA1, C3, TXNIP, SSX1, OAT, RTCB, TMEM123, NDUFA8, TALDO1,
ARL6IP6, GATA2-AS1, FGF13, KPNB1, TMED9, OR51B5, REEP6, NUP210, ABCB6, GTSF1, ITM2C, TRAM1, PHGDH, TGFBR3, TMEM214, AKAP6, POFUT2, PSMA3, LEPROT, EIF2A, STARD4, SLC7A1, ROR2, PLOD1, CDIPT,
HNRNPF, KPNA2, PCNA, MANF, KDM6A, CREB3L2, SSR2, NIPA1, UTP11, H4C8, RELN, TPST2, PCMT1, CPD, RNASET2, SCAMP4, RRM1, HAT1, GUSB, TBL1X, LAMP1, RAB7A, VCP, ATRAID, SLC43A1,
MDH1, MIR6886, TMEM35B, MAGT1, SLC40A1, ERP29, YIPF6, DSC2, PIGK, CRTAP, SLC39A14, PRDX6, TMT1A, NACC2, ERO1A, IGFBP4, PRCP, JAGN1, NPC2, SLC39A7, SUMF2, P4HA2, FADS1, TMEM50A, PLCXD1,
REEP5, COPB2, MFGE8, EPRS1, BST2, PSMD8, ECM1, H2AC17, ACAT1, DAGLB, H4C4, DDR1, SRGN, TFPI, ABHD2, GABARAPL2, MR1, CD151, SCARB1, ZMPSTE24, ATP6AP1, LIMD1-AS1, ACSM3, SOSTDC1, RAB3D,
RCN3, ATP5MC1, MPP1, GPI, MRPS6, CALR, MCM7, ATP2A2, NPTN, ARL6IP1, PARP1, EMC4, HSP90AA1, ANTXR2, RAE1, PSMB2, ATP5F1A, ACP5, VDAC2, TECR, OSTC, COX7A2, CD55, BLOC1S5-TXNDC5, MACC1,
CHCHD3, TM9SF1, COPG1, SEC31A, BSG, MTPN, RNASE1, RTN3P1, TMEM41B, DDIT4, SEC61B, LMAN1, GHITM, MAGED2, FCGR2A, RER1, AGAP1, DDOST, CANT1, TMEM205, RAB3GAP1, RBX1, LTA4H, RSL24D1, SPARC,
DPM3, TNFSF9, FKBP14, ALG8, RAB1A
